MRPL10
Homo sapiens, Enrichr library BioPlex 2017

Set type: proteins that physically interact with the named protein or belong to its complex
Resource: http://bioplex.hms.harvard.edu/

Genes (55):
- C4BPB (complement component 4 binding protein beta)
- FGF8 (fibroblast growth factor 8)
- GADD45GIP1 (GADD45G interacting protein 1)
- HNRNPA1 (heterogeneous nuclear ribonucleoprotein A1)
- MALSU1 (mitochondrial assembly of ribosomal large subunit 1)
- MRPL1 (mitochondrial ribosomal protein L1)
- MRPL11 (mitochondrial ribosomal protein L11)
- MRPL12 (mitochondrial ribosomal protein L12)
- MRPL13 (mitochondrial ribosomal protein L13)
- MRPL14 (mitochondrial ribosomal protein L14)
- MRPL15 (mitochondrial ribosomal protein L15)
- MRPL16 (mitochondrial ribosomal protein L16)
- MRPL17 (mitochondrial ribosomal protein L17)
- MRPL18 (mitochondrial ribosomal protein L18)
- MRPL19 (mitochondrial ribosomal protein L19)
- MRPL2 (mitochondrial ribosomal protein L2)
- MRPL20 (mitochondrial ribosomal protein L20)
- MRPL21 (mitochondrial ribosomal protein L21)
- MRPL22 (mitochondrial ribosomal protein L22)
- MRPL24 (mitochondrial ribosomal protein L24)
- MRPL27 (mitochondrial ribosomal protein L27)
- MRPL28 (mitochondrial ribosomal protein L28)
- MRPL3 (mitochondrial ribosomal protein L3)
- MRPL30 (mitochondrial ribosomal protein L30)
- MRPL32 (mitochondrial ribosomal protein L32)
- MRPL33 (mitochondrial ribosomal protein L33)
- MRPL34 (mitochondrial ribosomal protein L34)
- MRPL35 (mitochondrial ribosomal protein L35)
- MRPL38 (mitochondrial ribosomal protein L38)
- MRPL39 (mitochondrial ribosomal protein L39)
- MRPL4 (mitochondrial ribosomal protein L4)
- MRPL40 (mitochondrial ribosomal protein L40)
- MRPL41 (mitochondrial ribosomal protein L41)
- MRPL42 (mitochondrial ribosomal protein L42)
- MRPL43 (mitochondrial ribosomal protein L43)
- MRPL44 (mitochondrial ribosomal protein L44)
- MRPL45 (mitochondrial ribosomal protein L45)
- MRPL46 (mitochondrial ribosomal protein L46)
- MRPL47 (mitochondrial ribosomal protein L47)
- MRPL48 (mitochondrial ribosomal protein L48)
- MRPL49 (mitochondrial ribosomal protein L49)
- MRPL50 (mitochondrial ribosomal protein L50)
- MRPL51 (mitochondrial ribosomal protein L51)
- MRPL53 (mitochondrial ribosomal protein L53)
- MRPL55 (mitochondrial ribosomal protein L55)
- MRPL57 (mitochondrial ribosomal protein L57)
- MRPL58 (mitochondrial ribosomal protein L58)
- MRPL9 (mitochondrial ribosomal protein L9)
- MRPS18A (mitochondrial ribosomal protein S18A)
- MRPS30 (mitochondrial ribosomal protein S30)
- PREPL (prolyl endopeptidase like)
- RPL36AL (ribosomal protein L36a like)
- RPS8 (ribosomal protein S8)
- UQCC1 (ubiquinol-cytochrome c reductase complex assembly factor 1)
- ZZEF1 (zinc finger ZZ-type and EF-hand domain containing 1)
